# t99-vena-cava_male_4w

Organism: Rattus norvegicus (genes given as human orthologs)
Source: Harmonizome dataset MoTrPAC Rat Endurance Exercise Training
Set type: tissue sample
Association: gene-tissue sample association by differential expression of gene across tissue samples
Measurement: gene expression by RNA-seq

rat tissue sample identified by [tissue]_[sex]_[age in weeks] (Molecular Transducers of Physical Activity Consortium)

High expression (106):
- TNNC2 (troponin C2, fast skeletal type)
- EDN3 (endothelin 3)
- GP5 (glycoprotein V platelet)
- MYL11 (myosin light chain 11)
- GRHL2 (grainyhead like transcription factor 2)
- TNNI2 (troponin I2, fast skeletal type)
- RYR1 (ryanodine receptor 1)
- MYH4 (myosin heavy chain 4)
- CACNA1S (calcium voltage-gated channel subunit alpha1 S)
- TREML1 (triggering receptor expressed on myeloid cells like 1)
- STXBP5L (syntaxin binding protein 5L)
- ACTN3 (actinin alpha 3)
- TNNT1 (troponin T1, slow skeletal type)
- HNF1B (HNF1 homeobox B)
- FAIM2 (Fas apoptotic inhibitory molecule 2)
- COL22A1 (collagen type XXII alpha 1 chain)
- PSTPIP2 (proline-serine-threonine phosphatase interacting protein 2)
- TBX15 (T-box transcription factor 15)
- UBA2 (ubiquitin like modifier activating enzyme 2)
- TP73 (tumor protein p73)
- INSRR (insulin receptor related receptor)
- ATP2A1 (ATPase sarcoplasmic/endoplasmic reticulum Ca2+ transporting 1)
- MYO3B (myosin IIIB)
- TENM2 (teneurin transmembrane protein 2)
- IMPDH1 (inosine monophosphate dehydrogenase 1)
- ANKRD23 (ankyrin repeat domain 23)
- CCDC74A (coiled-coil domain containing 74A)
- BARX2 (BARX homeobox 2)
- MYBPC1 (myosin binding protein C1)
- ZNF750 (zinc finger protein 750)
- FAM184B (family with sequence similarity 184 member B)
- TMEM184A (transmembrane protein 184A)
- PRG4 (proteoglycan 4)
- CFP (complement factor properdin)
- VIT (vitrin)
- IRX3 (iroquois homeobox 3)
- MYH3 (myosin heavy chain 3)
- TNNT3 (troponin T3, fast skeletal type)
- CCDC78 (coiled-coil domain containing 78)
- ITGB2 (integrin subunit beta 2)
- PHACTR3 (phosphatase and actin regulator 3)
- CILP2 (cartilage intermediate layer protein 2)
- ADCY2 (adenylate cyclase 2)
- LY6H (lymphocyte antigen 6 family member H)
- EPCAM (epithelial cell adhesion molecule)
- CTXN3 (cortexin 3)
- SLC25A6 (solute carrier family 25 member 6)
- PADI2 (peptidyl arginine deiminase 2)
- CYP26A1 (cytochrome P450 family 26 subfamily A member 1)
- LHX2 (LIM homeobox 2)
- CYP2S1 (cytochrome P450 family 2 subfamily S member 1)
- RPRM (reprimo, TP53 dependent G2 arrest mediator homolog)
- PEX6 (peroxisomal biogenesis factor 6)
- SCN4A (sodium voltage-gated channel alpha subunit 4)
- TTK (TTK protein kinase)
- ITGB7 (integrin subunit beta 7)
- NPPC (natriuretic peptide C)
- COQ8A (coenzyme Q8A)
- PTP4A1 (protein tyrosine phosphatase 4A1)
- JSRP1 (junctional sarcoplasmic reticulum protein 1)
- WNT10A (Wnt family member 10A)
- PLA2G12A (phospholipase A2 group XIIA)
- AMPD1 (adenosine monophosphate deaminase 1)
- PHYHIPL (phytanoyl-CoA 2-hydroxylase interacting protein like)
- IL1A (interleukin 1 alpha)
- TTLL10 (tubulin tyrosine ligase like 10)
- CECR2 (CECR2 histone acetyl-lysine reader)
- TNNI1 (troponin I1, slow skeletal type)
- ACAD10 (acyl-CoA dehydrogenase family member 10)
- COL19A1 (collagen type XIX alpha 1 chain)
- GJB2 (gap junction protein beta 2)
- SHANK2 (SH3 and multiple ankyrin repeat domains 2)
- ITGAM (integrin subunit alpha M)
- SIGLEC5 (sialic acid binding Ig like lectin 5)
- HHIP (hedgehog interacting protein)
- JARID2 (jumonji and AT-rich interaction domain containing 2)
- SLC11A1 (solute carrier family 11 member 1)
- METTL21A (methyltransferase 21A, HSPA lysine)
- DNAH9 (dynein axonemal heavy chain 9)
- NDN (necdin, MAGE family member)
- DPY19L3 (dpy-19 like C-mannosyltransferase 3)
- NEB (nebulin)
- COL24A1 (collagen type XXIV alpha 1 chain)
- RSPH1 (radial spoke head component 1)
- CCNA1 (cyclin A1)
- THBS4 (thrombospondin 4)
- SPOCK3 (SPARC (osteonectin), cwcv and kazal like domains proteoglycan 3)
- CAMK2B (calcium/calmodulin dependent protein kinase II beta)
- GEN1 (GEN1 structure-specific endonuclease)
- CAPN3 (calpain 3)
- MYBPH (myosin binding protein H)
- MYOZ1 (myozenin 1)
- PNP (purine nucleoside phosphorylase)
- ZFHX2 (zinc finger homeobox 2)
- MAPT (microtubule associated protein tau)
- RABEP2 (rabaptin, RAB GTPase binding effector protein 2)
- ANGPTL7 (angiopoietin like 7)
- HAPSTR1 (HUWE1 associated protein modifying stress responses)
- KRT76 (keratin 76)
- GALNT9 (polypeptide N-acetylgalactosaminyltransferase 9)
- TPM3 (tropomyosin 3)
- LMOD3 (leiomodin 3)
- GANC (glucosidase alpha, neutral C)
- DIS3L (DIS3 like exosome 3'-5' exoribonuclease)
- CDKN2B (cyclin dependent kinase inhibitor 2B)
- ABAT (4-aminobutyrate aminotransferase)

Low expression (49):
- MMP12 (matrix metallopeptidase 12)
- ENTPD3 (ectonucleoside triphosphate diphosphohydrolase 3)
- MEN1 (menin 1)
- GRID2IP (Grid2 interacting protein)
- DNER (delta/notch like EGF repeat containing)
- SULT4A1 (sulfotransferase family 4A member 1)
- PCNX2 (pecanex 2)
- MAPK8IP2 (mitogen-activated protein kinase 8 interacting protein 2)
- CLVS1 (clavesin 1)
- A4GALT (alpha 1,4-galactosyltransferase (P1PK blood group))
- TNR (tenascin R)
- FBXO16 (F-box protein 16)
- BMERB1 (bMERB domain containing 1)
- HPCAL4 (hippocalcin like 4)
- TMEM130 (transmembrane protein 130)
- EDAR (ectodysplasin A receptor)
- ELOVL2 (ELOVL fatty acid elongase 2)
- ENTPD8 (ectonucleoside triphosphate diphosphohydrolase 8)
- NDST3 (N-deacetylase and N-sulfotransferase 3)
- KCNC2 (potassium voltage-gated channel subfamily C member 2)
- PRMT8 (protein arginine methyltransferase 8)
- NRG1 (neuregulin 1)
- HP (haptoglobin)
- IGFALS (insulin like growth factor binding protein acid labile subunit)
- MFRP (membrane frizzled-related protein)
- LSM4 (LSM4 homolog, U6 small nuclear RNA and mRNA degradation associated)
- SYT1 (synaptotagmin 1)
- MMD2 (monocyte to macrophage differentiation associated 2)
- DIRAS1 (DIRAS family GTPase 1)
- KIAA0319 (KIAA0319)
- RAB36 (RAB36, member RAS oncogene family)
- CTNND2 (catenin delta 2)
- COLEC11 (collectin subfamily member 11)
- CXXC5 (CXXC finger protein 5)
- HNF4A (hepatocyte nuclear factor 4 alpha)
- SRF (serum response factor)
- MAK (male germ cell associated kinase)
- POFUT2 (protein O-fucosyltransferase 2)
- FAM229B (family with sequence similarity 229 member B)
- NEFM (neurofilament medium chain)
- NDEL1 (nudE neurodevelopment protein 1 like 1)
- FRMPD4 (FERM and PDZ domain containing 4)
- SIDT1 (SID1 transmembrane family member 1)
- NCDN (neurochondrin)
- PCBP3 (poly(rC) binding protein 3)
- TMEM41B (transmembrane protein 41B)
- TUBB3 (tubulin beta 3 class III)
- AP2A1 (adaptor related protein complex 2 subunit alpha 1)
- SRP19 (signal recognition particle 19)
